# hsa-miR-4510

Organism: Homo sapiens
Source: Harmonizome dataset TargetScan Predicted Conserved microRNA Targets
Set type: microRNA
Association: target gene-microRNA associations predicted using conserved miRNA seed sequences
Measurement: association by computational motif search

Genes (313):
SMAD3, IL7R, OXGR1, MAX, TUBB, LEMD2, NELFE, ERI3, CD5L, SART3, ABHD2, MAPRE1, SHMT2, UBE2Q1, PIKFYVE, ARPC1B, GMPPB, CPNE6, PHF23, TRANK1, EIF4EBP1, PHB2, PTMS, SPTLC2, NIPSNAP1,
MIP, MAPKAPK2, CAMKMT, ATP1B2, GRB7, CHD3, ATP13A3, LOXL4, MPP2, OPHN1, ACVR2A, KPNA1, SFXN3, KLK4, RTKN2, MAT1A, C1QC, GLS, THAP8, RPRD2, CNN1, MAST3, GABRG2, CREB3L1, KLK14,
CNTFR, VEGFA, RAC3, SLC25A44, NDRG1, KIF3B, GSK3A, CIDEC, PLA2G2D, FPGS, SIT1, JPH4, SURF4, SPRYD4, RHOBTB2, ANKRD23, TMEM266, NOTCH3, AGAP2, KLHL9, SEPHS2, CACNA1E, TANC2, NME9, UBE2D3,
LIMD2, FKBP4, EYA3, HOXD13, C2CD2L, ZFP91, CANX, UBE2Z, DUSP2, TTLL4, PLXNA4, GNPDA1, EPHB3, KIF5A, USP9X, S100A16, MEX3A, DCAF11, PRR29, HOXD9, AREL1, TET3, IKZF4, TNR, SIRPA,
BCO1, ARF3, EFNB1, DLG3, ELK4, ST8SIA2, ARHGAP33, KCNE5, LRATD2, IL2RG, HIC1, GMPPA, ATF7, IRF1, IMPDH1, SYNGAP1, COPS7B, ARHGEF1, IL10, PLCB3, CDC42SE1, SLC12A6, IQSEC2, C20orf96, IKBKE,
BARX2, ARHGAP19, DCTN1, PRSS54, KDM2A, CDIN1, C1orf122, CENPP, DAB2IP, EIF1, AAK1, UQCRB, WNT4, MEIS1, HOXB5, PDZK1IP1, NRIP3, ERF, NYNRIN, SP1, RXRA, SYVN1, BICDL1, MTMR3, FXR2,
ZFHX2, URM1, PRMT1, CADM3, SHISA6, CSRNP3, C12orf43, HS3ST4, INTS6, SNX33, TP53INP1, CDC42EP2, EPN1, DUSP16, SYT12, TSHZ2, PRR13, GDF11, LASP1, UQCC1, SLC6A17, ABLIM1, TPM3, C22orf39, MMP19,
TNS3, GTF3C2, RBM4, SLC17A7, RBM14-RBM4, ATP2A1, QKI, DRC4, UPK2, C11orf86, COL1A1, AIF1L, TEKTL1, KPNA4, SLC2A3, PXMP4, NDST1, GNAT1, MYBL1, AGBL5, RPL23A, FGFR1, AXL, HDAC11, ELK1,
DAPK1, NTN1, ADGRL1, BCLAF3, DPF1, ARNT, ARHGEF39, NRF1, ORAI3, ZXDC, LENG8, KIFC2, SERPINE1, MEF2D, PIK3R3, CRY2, TMEM164, BSN, RAB11FIP5, BCL2L1, TFEB, CSNK1G1, SHB, IGSF3, HOXB8,
WNT1, FOSB, ILDR1, ARL3, IGFBP5, CHRNE, AP2A1, AGFG2, UGGT1, SLF2, C11orf87, OSBPL5, CCDC97, TRDMT1, ABHD15, GRM5, ATOH8, SPOCK2, LINC03040, ABI2, PARVA, KCNK15, SYP, RASL10B, PDE1B,
KPNA6, RNF157, MED1, PDK2, UBN1, ZMIZ2, RAB11B, GLIS2, KMT5C, DHDDS, IPO9, ZNF70, TMEM151B, CACNG2, SLC43A2, ZC3HAV1, RIMS3, CLEC16A, CELF1, SYT13, SYT11, SZRD1, RIOX2, WIZ, CNNM3,
TBC1D13, ZFX, NPTX1, MLEC, NAA50, HIPK2, KSR2, SH3PXD2A, ZNF592, WDTC1, LZTS1, HTT, MBNL3, RAB22A, ANKRD28, MAP3K3, C22orf46P, MAPT, FOXP4, SYT2, SCRT1, GIGYF2, RORA, MICOS10, FRS2,
SPRY4, MSI1, NFIX, RNF222, NOL4L, BACH2, PLEKHM3, POU2F1, HIF1AN, NACC2, TEF, ANKRD52, VPS53

Link: http://www.targetscan.org/cgi-bin/targetscan/vert_70/targetscan.cgi?mirg=hsa-miR-4510
